# molybdenum cofactor sulfurtransferase activity

Organism: Rattus norvegicus
Source: Gene Ontology annotations
Aspect: molecular function
Evidence codes: IEA electronic annotation; ISO sequence orthology

Catalysis of the reaction: AH2 + L-cysteine + Mo-molybdopterin = A + H2O + L-alanine + thio-Mo-molybdopterin.

Genes annotated directly (1):
- Mocos (molybdenum cofactor sulfurase): enables, IEA; ISO

Identifier: GO:0008265
Synonyms: Mo-molybdopterin cofactor sulfurase activity; Mo-molybdopterin cofactor sulphurase activity; molybdopterin cofactor sulfurase activity; molybdopterin synthase sulfurylase activity
Parent terms: is a sulfurtransferase activity
